Wnt signaling pathway
Rattus norvegicus, miEAA, KEGG mature

microRNAs (22):
rno-let-7a-5p rno-miR-124-3p rno-miR-133a-5p rno-miR-141-3p rno-miR-145-5p rno-miR-146a-5p rno-miR-16-5p rno-miR-17-5p rno-miR-181a-5p rno-miR-18a-5p rno-miR-200a-3p rno-miR-26b-5p rno-miR-29a-3p rno-miR-30a-5p rno-miR-30b-5p rno-miR-30c-5p rno-miR-322-5p rno-miR-34a-5p rno-miR-350 rno-miR-378a-3p rno-miR-499-5p rno-miR-98-5p
